Organism: Candidozyma auris
Source: Gene Ontology annotations
Aspect: molecular function
Evidence codes: IEA electronic annotation

Genes annotated directly: enables, IEA (6):
B9J08_002109, CJI97_004920, B9J08_004532, CJI97_003554, B9J08_003480, CJI97_002300

GO term: endo-1,3(4)-beta-glucanase activity
Catalysis of the endohydrolysis of (1->3)- or (1->4)-linkages in beta-D-glucans when the glucose residue whose reducing group is involved in the linkage to be hydrolyzed is itself substituted at C-3. Substrates include laminarin, lichenin and cereal D-glucans.
Identifier: GO:0052861
Parent terms: is a beta-glucanase activity
